# CIT (citron rho-interacting serine/threonine kinase)

Organism: Homo sapiens
Source: KEA3, STRING.bind library
Content: physical partners from STRING

Interacting proteins (181):
A1BG-AS1, ANKRD6, ARF1, ARF3, ARF4, ARF5, ARF6, ARL1, ARL10, ARL11, ARL13B, ARL14, ARL15, ARL16, ARL17A, ARL17B, ARL3, ARL4A, ARL4C, ARL4D, ARL5A, ARL5B, ARL5C, ARL6, ARL8A,
ARL8B, ARL9, BIRC6, CARD10, CARD11, CARD14, CASK, CDC42, CDKN1B, CENPE, CLIP4, CPLANE2, DAAM1, DAAM2, DIRAS1, DIRAS2, DIRAS3, DLG1, DLG2, DLG3, DLG4, DLG5, DNAJC27, DVL1, DVL2,
DVL3, ERAS, FMNL1, GEM, GPN2, GRID2IP, GUK1, HRAS, IGDCC3, KIF11, KIF12, KIF13A, KIF13B, KIF14, KIF15, KIF16B, KIF17, KIF18A, KIF18B, KIF19, KIF1A, KIF1B, KIF1C, KIF20A, KIF20B,
KIF21A, KIF21B, KIF22, KIF23, KIF24, KIF25, KIF26A, KIF26B, KIF27, KIF2A, KIF2B, KIF2C, KIF3A, KIF3B, KIF3C, KIF4A, KIF4B, KIF5A, KIF5B, KIF5C, KIF6, KIF7, KIF9, KIFC1, KIFC2,
KIFC3, KRAS, LNX1, LRGUK, MAGI3, MPP1, MPP2, MPP3, MPP4, MPP7, MRAS, NRAS, PALS1, PALS2, PATJ, PDZD2, PRC1, RAB11A, RAB11B, RAB12, RAB14, RAB25, RAB2A, RAB2B, RAB39A,
RAB39B, RAB42, RAB4A, RAB4B, RABL2A, RABL2B, RAC1, RAC2, RAC3, RALA, RALB, RAP1A, RAP1B, RAP2A, RAP2B, RAP2C, RASD1, RASD2, RASL10A, RASL10B, RASL11A, RASL11B, RASL12, REM1, REM2,
RERG, RERGL, RHEB, RHEBL1, RHOA, RHOB, RHOBTB1, RHOBTB2, RHOBTB3, RHOC, RHOD, RHOF, RHOG, RHOH, RHOJ, RHOQ, RHOT1, RHOT2, RHOU, RHOV, RIT1, RIT2, RND1, RND2, RND3,
RRAD, RRAS, RRAS2, SGK3, STARD9, TRIM23
